# UDP-D-xylose biosynthetic process

Organism: Xenopus tropicalis
Source: Gene Ontology annotations
Aspect: biological process
Evidence codes: IEA electronic annotation

The chemical reactions and pathways resulting in the formation of UDP-D-xylose, uridinediphosphoxylose, a substance composed of xylose in glycosidic linkage with uridine diphosphate.

Genes annotated directly (1):
- uxs1 (UDP-glucuronate decarboxylase 1): acts upstream of or within, IEA

Identifier: GO:0033320
Synonyms: UDP-D-xylose anabolism; UDP-D-xylose biosynthesis; UDP-D-xylose formation; UDP-D-xylose synthesis
Parent terms: is a nucleotide-sugar biosynthetic process; is a UDP-D-xylose metabolic process
